# female germ-line sex determination

Organism: Danio rerio
Source: ZFIN single-gene phenotypes, by affected structure or process
Aspect: biological process

The determination of sex and sexual phenotype in a female organism's germ line.

Genes whose perturbation gives this phenotype (2):
- dmrt1 (doublesex and mab-3 related transcription factor 1): (disrupted) dmrt1<umo15/umo15> ZDB-PUB-221216-26
- gdf9 (growth differentiation factor 9): (disrupted) gdf9<umo18/umo18> ZDB-PUB-221216-26

Identifier: GO:0019099
Synonyms: sex determination, female germ-line determination
Parent terms: is a primary sex determination, germ-line; is a germ-line sex determination; is a female sex determination
